Oligopeptides
Homo sapiens, Harmonizome dataset CTD Gene-Chemical Interactions

Link: http://ctdbase.org/detail.go?type=chem&acc=D009842
Set type: chemical
Association: gene-chemical associations by manual literature curation
Measurement: association by literature curation

Genes (21):
ATG5 CTSS MAPK3 MAPK1 CAT CXCL2 ATG12 BECN1 TNF BCL2 ATG7 AKT1 ATG3 BAX RELA MTOR RPS6KB1 NOS2 PARP1 CASP3 GSS
